# GO0072112 glomerular visceral epithelial cell differentiation

Organism: Homo sapiens
Source: miEAA, miRWalk GO mature

microRNAs (10):
- hsa-miR-373-3p
- hsa-miR-15a-5p
- hsa-miR-21-5p
- hsa-miR-877-3p
- hsa-miR-142-3p
- hsa-miR-193b-3p
- hsa-miR-26b-5p
- hsa-miR-212-3p
- hsa-miR-17-5p
- hsa-miR-16-5p
